Compound: CHEMBL249282
Species: Homo sapiens
Database: DSigDB
Evidence: kinase inhibitor profiling, Roche panel

Targets (1):
- CHEK1 (checkpoint kinase 1): Ki 6.30957 nM
